Organism: Homo sapiens
Source: Harmonizome dataset HMDB Metabolites of Enzymes
Set type: metabolite
Association: protein-metabolite associations by manual literature curation
Measurement: association by literature curation

Genes (34):
APOA1, CD36, LIPA, MTTP, LIPF, PNPLA3, MGLL, MOGAT2, PNLIPRP2, CETP, PNLIPRP1, CPT2, DGAT2, CPT1B, PNLIP, CEL, MOGAT1, DGAT1, LIPC, SLC27A1, APOB, MOGAT3, APOC3, LIPE, CPT1A,
APOE, LIPG, LPL, APOA4, PNPLA4, CES1, P4HB, APOA5, PLB1

Gene list: TG(22:1(13Z)/20:3n6/22:4(7Z,10Z,13Z,16Z))
Link: http://www.hmdb.ca/metabolites/HMDB51722
